gga-miR-132a-5p
Gallus gallus, miRDB v6.0

Method: targets predicted by MirTarget, scored from 50 to 100; a score above 80 is most likely real

Predicted targets, score 80 to 90 (3):
- DUSP7 (dual specificity phosphatase 7)
- L3MBTL4 (l(3)mbt-like 4 (Drosophila))
- TADA2A (transcriptional adaptor 2A)

Predicted targets, score 90 to 100 (1):
- IRX2 (iroquois homeobox 2)

Transcript models since retired from RefSeq, score 80 or more (2):
XM_015286525 XM_015297746
